Organism: Homo sapiens
Source: Enrichr library Rare Diseases AutoRIF ARCHS4 Predictions
Set type: genes associated with a disease
Resource: https://amp.pharm.mssm.edu/geneshot/

Genes (200):
ABRA, AC013461.1, ACTA1, ACTN2, ACTN3, ADPRHL1, ADSS1, AGL, ALPK3, AMPD1, ANKRD2, ANKRD23, APOBEC2, ART1, ART3, ASB10, ASB11, ASB15, ASB2, ASB5, ATP1B4, ATP2A1, ATP2A2, BIN1, C10orf71,
CA3, CACNA1S, CACNB1, CACNG1, CALML6, CAND2, CAP2, CASQ1, CAV3, CAVIN4, CFL2, CH17-472G23.4, CHRND, CHRNG, CKM, CKMT2, CLCN1, CLIC5, CLIP1, CMYA5, COQ8A, CORO6, COX6A2, CSRP3, DCAF6,
DES, DHRS7C, DUSP13B, DUSP29, DYRK1B, ENO3, FBP2, FBXO32, FBXO40, FHL1, FHL3, FITM1, FXYD1, FYCO1, GAMT, GYS1, HJV, HOXC10, HSPB2, HSPB2-C11orf52, HSPB6, HSPB8, JPH1, JPH2, KBTBD12,
KCNJ12, KIF13A, KIF1C, KLHL31, KLHL38, KLHL40, KLHL41, LDB3, LMCD1, LMOD2, LRRC14B, LRRC2, LRRC20, LRRC39, MACROD1, MAMSTR, MAPK12, MB, MSS51, MYADML2, MYBPC1, MYBPC2, MYF6, MYH1, MYH2,
MYH8, MYL1, MYL11, MYLK2, MYO18A, MYO18B, MYOG, MYOM1, MYOM2, MYOM3, MYOT, MYOZ1, MYOZ3, MYPN, NEB, NRAP, NT5C1A, OBSCN, OPTN, PACSIN3, PDE4DIP, PDLIM3, PEBP4, PERM1, PFKFB1,
PFKM, PGAM2, PGM1, PHKA1, PLCD4, PLPP7, POPDC3, PPDPFL, PPP1R3A, PPP1R3C, PRKACA, PRKAG3, PROB1, PYGM, RBM24, RP11-451G4.2, RP11-766F14.2, RPL3L, RPL7P3, RTN2, RYR1, SCN4A, SEMA6C, SETD7, SGCA,
SGCG, SH3BGR, SHISA4, SIX1, SLN, SMCO1, SMPX, SMTNL1, SMTNL2, SMYD1, SNTA1, SPEG, SRL, SRPK3, STAC3, STBD1, STYXL2, SVIL, SYNM, SYNPO, SYNPO2L, SYPL2, TACC2, TBX15, TCAP,
TCEA3, TMEM38A, TMEM52, TMOD4, TNNC1, TNNC2, TNNI1, TNNI2, TNNT1, TNNT3, TPM2, TRDN, TRIM54, TRIM63, TTN, TXLNB, UCP3, UNC45B, USP13, VGLL2, XIRP2, YBX3, YIPF7, ZBTB47, ZNF703

Set: Vertical talus congenital
